Phenotype: resistance to chemicals: decreased (2,4-dinitrophenol)
Species: Saccharomyces cerevisiae S288C
Database: Saccharomyces Genome Database phenotype annotations
Parent terms: is a resistance to chemicals: decreased

Genes whose perturbation gives this phenotype (150):
- TEF4 (translation elongation factor EF1B gamma): null, systematic mutation set, increased sensitivity to the IC25 concentration of 2,4-DNP relative to wt PMID:32670247
- FZO1 (mitofusin): null, systematic mutation set, increased sensitivity to the lowest observed adverse effect level (LOAEL) of 2,4-DNP relative to wt PMID:32670247
- IRC8 (Irc8p): null, large-scale survey PMID:10407277
- CHC1 (clathrin heavy chain): null, systematic mutation set, increased sensitivity to the lowest observed adverse effect level (LOAEL) of 2,4-DNP relative to wt PMID:32670247
- YHL015W-A (uncharacterized protein): null, systematic mutation set, increased sensitivity to the IC25 concentration of 2,4-DNP relative to wt PMID:32670247
- YBL044W (uncharacterized protein): null, systematic mutation set, increased sensitivity to the IC25 concentration of 2,4-DNP relative to wt PMID:32670247
- SLS1 (Sls1p): null, systematic mutation set, increased sensitivity to the IC25 concentration of 2,4-DNP relative to wt PMID:32670247
- ARO1 (pentafunctional protein ARO1p): null, systematic mutation set, increased sensitivity to the IC25 concentration of 2,4-DNP relative to wt PMID:32670247
- YOR331C: null, systematic mutation set, increased sensitivity to the IC25 concentration of 2,4-DNP relative to wt PMID:32670247
- FAP1 (Fap1p): null, systematic mutation set, increased sensitivity to the IC25 concentration of 2,4-DNP relative to wt PMID:32670247
- TFB5 (TFIIH complex subunit TFB5): null, systematic mutation set, increased sensitivity to the lowest observed adverse effect level (LOAEL) of 2,4-DNP relative to wt PMID:32670247
- YGL007C-A (uncharacterized protein): null, systematic mutation set, increased sensitivity to the IC25 concentration of 2,4-DNP relative to wt PMID:32670247
- PEP12 (SNAP receptor PEP12): null, systematic mutation set, increased sensitivity to the lowest observed adverse effect level (LOAEL) of 2,4-DNP relative to wt PMID:32670247
- MEC3 (Mec3p): null, systematic mutation set, increased sensitivity to the lowest observed adverse effect level (LOAEL) of 2,4-DNP relative to wt PMID:32670247
- YKL096C-B (uncharacterized protein): null, systematic mutation set, increased sensitivity to the IC25 concentration of 2,4-DNP relative to wt PMID:32670247
- AGP2 (Agp2p): null, systematic mutation set, increased sensitivity to the lowest observed adverse effect level (LOAEL) of 2,4-DNP relative to wt PMID:32670247
- MDJ1 (Mdj1p): null, systematic mutation set, increased sensitivity to the IC25 concentration of 2,4-DNP relative to wt PMID:32670247
- YPL119C-A (uncharacterized protein): null, systematic mutation set, increased sensitivity to the lowest observed adverse effect level (LOAEL) of 2,4-DNP relative to wt PMID:32670247
- SOV1 (Sov1p): null, systematic mutation set, increased sensitivity to the IC25 concentration of 2,4-DNP relative to wt PMID:32670247
- MRPS5 (mitochondrial 37S ribosomal protein uS5m MRPS5): null, systematic mutation set, increased sensitivity to the lowest observed adverse effect level (LOAEL) of 2,4-DNP relative to wt PMID:32670247
- PET54 (Pet54p): null, systematic mutation set, increased sensitivity to the lowest observed adverse effect level (LOAEL) of 2,4-DNP relative to wt PMID:32670247
- SSQ1 (Hsp70 family ATPase SSQ1): null, systematic mutation set, increased sensitivity to the lowest observed adverse effect level (LOAEL) of 2,4-DNP relative to wt PMID:32670247
- HFI1 (Hfi1p): null, systematic mutation set, increased sensitivity to the lowest observed adverse effect level (LOAEL) of 2,4-DNP relative to wt PMID:32670247
- EUG1 (protein disulfide isomerase EUG1): null, systematic mutation set, increased sensitivity to the IC25 concentration of 2,4-DNP relative to wt PMID:32670247
- YDR182W-A (uncharacterized protein): null, systematic mutation set, increased sensitivity to the IC25 concentration of 2,4-DNP relative to wt PMID:32670247
- ERG4 (delta(24(24(1)))-sterol reductase): null, systematic mutation set, increased sensitivity to the lowest observed adverse effect level (LOAEL) of 2,4-DNP relative to wt PMID:32670247
- COQ6 (putative N,N-dimethylaniline monooxygenase COQ6): null, systematic mutation set, increased sensitivity to the lowest observed adverse effect level (LOAEL) of 2,4-DNP relative to wt PMID:32670247
- YGR219W: null, systematic mutation set, increased sensitivity to the IC25 concentration of 2,4-DNP relative to wt PMID:32670247
- RPH1 (Rph1p): null, systematic mutation set, increased sensitivity to the IC25 concentration of 2,4-DNP relative to wt PMID:32670247
- RSM7 (mitochondrial 37S ribosomal protein uS7m RSM7): null, systematic mutation set, increased sensitivity to the lowest observed adverse effect level (LOAEL) of 2,4-DNP relative to wt PMID:32670247
- CHO1 (CDP-diacylglycerol-serine O-phosphatidyltransferase): null, systematic mutation set, increased sensitivity to the lowest observed adverse effect level (LOAEL) of 2,4-DNP relative to wt PMID:32670247
- YDR008C: null, systematic mutation set, increased sensitivity to the IC25 concentration of 2,4-DNP relative to wt PMID:32670247
- COG1 (Golgi transport complex subunit COG1): null, systematic mutation set, increased sensitivity to the IC25 concentration of 2,4-DNP relative to wt PMID:32670247
- AIM10 (putative proline--tRNA ligase AIM10): null, systematic mutation set, increased sensitivity to the lowest observed adverse effect level (LOAEL) of 2,4-DNP relative to wt PMID:32670247
- MRPL40 (mitochondrial 54S ribosomal protein uL24m MRPL40): null, systematic mutation set, increased sensitivity to the IC25 concentration of 2,4-DNP relative to wt PMID:32670247
- DOC1 (anaphase promoting complex subunit DOC1): null, systematic mutation set, increased sensitivity to the IC25 concentration of 2,4-DNP relative to wt PMID:32670247
- YDR169C-A (uncharacterized protein): null, systematic mutation set, increased sensitivity to the IC25 concentration of 2,4-DNP relative to wt PMID:32670247
- MSR1 (arginine--tRNA ligase MSR1): null, systematic mutation set, increased sensitivity to the IC25 concentration of 2,4-DNP relative to wt PMID:32670247
- MRPL16 (mitochondrial 54S ribosomal protein uL16m MRPL16): null, systematic mutation set, increased sensitivity to the IC25 concentration of 2,4-DNP relative to wt PMID:32670247
- VMA1 (H(+)-transporting V1 sector ATPase subunit A): null, systematic mutation set, increased sensitivity to the IC25 concentration of 2,4-DNP relative to wt PMID:32670247
- MTF1 (RNA polymerase specificity factor): null, systematic mutation set, increased sensitivity to the IC25 concentration of 2,4-DNP relative to wt PMID:32670247
- GYP1 (GTPase-activating protein GYP1): null, systematic mutation set, increased sensitivity to the IC25 concentration of 2,4-DNP relative to wt PMID:32670247
- ANP1 (Anp1p): null, systematic mutation set, increased sensitivity to the lowest observed adverse effect level (LOAEL) of 2,4-DNP relative to wt PMID:32670247
- RRG1 (Rrg1p): null, systematic mutation set, increased sensitivity to the lowest observed adverse effect level (LOAEL) of 2,4-DNP relative to wt PMID:32670247
- MAC1 (Mac1p): null, systematic mutation set, increased sensitivity to the lowest observed adverse effect level (LOAEL) of 2,4-DNP relative to wt PMID:32670247
- GEM1 (ERMES complex Ca(2+)-binding regulatory GTPase GEM1): null, systematic mutation set, increased sensitivity to the IC25 concentration of 2,4-DNP relative to wt PMID:32670247
- KCS1 (inositol polyphosphate kinase KCS1): null, systematic mutation set, increased sensitivity to the IC25 concentration of 2,4-DNP relative to wt PMID:32670247
- MRX14 (mitochondrial 54S ribosomal protein bL34m MRX14): null, systematic mutation set, increased sensitivity to the lowest observed adverse effect level (LOAEL) of 2,4-DNP relative to wt PMID:32670247
- RSM22 (tRNA methyltransferase RSM22): null, systematic mutation set, increased sensitivity to the IC25 concentration of 2,4-DNP relative to wt PMID:32670247
- LEM3 (Lem3p): null, systematic mutation set, increased sensitivity to the lowest observed adverse effect level (LOAEL) of 2,4-DNP relative to wt PMID:32670247
- KEX2 (kexin KEX2): null, systematic mutation set, increased sensitivity to the lowest observed adverse effect level (LOAEL) of 2,4-DNP relative to wt PMID:32670247
- PET123 (mitochondrial 37S ribosomal protein mS26 PET123): null, systematic mutation set, increased sensitivity to the IC25 concentration of 2,4-DNP relative to wt PMID:32670247
- CDC40 (Cdc40p): null, systematic mutation set, increased sensitivity to the IC25 concentration of 2,4-DNP relative to wt PMID:32670247
- PKR1 (Pkr1p): null, systematic mutation set, increased sensitivity to the IC25 concentration of 2,4-DNP relative to wt PMID:32670247
- BEM1 (phosphatidylinositol-3-phosphate-binding protein BEM1): null, systematic mutation set, increased sensitivity to the IC25 concentration of 2,4-DNP relative to wt PMID:32670247
- VPH2 (Vph2p): null, systematic mutation set, increased sensitivity to the lowest observed adverse effect level (LOAEL) of 2,4-DNP relative to wt PMID:32670247
- YCL001W-B (uncharacterized protein): null, systematic mutation set, increased sensitivity to the IC25 concentration of 2,4-DNP relative to wt PMID:32670247
- ERG3 (C-5 sterol desaturase): null, systematic mutation set, increased sensitivity to the IC25 concentration of 2,4-DNP relative to wt PMID:32670247
- TSC3 (Tsc3p): null, systematic mutation set, increased sensitivity to the lowest observed adverse effect level (LOAEL) of 2,4-DNP relative to wt PMID:32670247
- MSY1 (tyrosine--tRNA ligase MSY1): null, systematic mutation set, increased sensitivity to the IC25 concentration of 2,4-DNP relative to wt PMID:32670247
- VMA22 (Vma22p): null, systematic mutation set, increased sensitivity to the lowest observed adverse effect level (LOAEL) of 2,4-DNP relative to wt PMID:32670247
- REF2 (RNA-processing protein REF2): null, systematic mutation set, increased sensitivity to the IC25 concentration of 2,4-DNP relative to wt PMID:32670247
- SHU2 (Shu2p): null, systematic mutation set, increased sensitivity to the IC25 concentration of 2,4-DNP relative to wt PMID:32670247
- CNM67 (Cnm67p): null, systematic mutation set, increased sensitivity to the IC25 concentration of 2,4-DNP relative to wt PMID:32670247
- VMA3 (H(+)-transporting V0 sector ATPase subunit c): null, systematic mutation set, increased sensitivity to the IC25 concentration of 2,4-DNP relative to wt PMID:32670247
- COQ8 (protein kinase COQ8): null, systematic mutation set, increased sensitivity to the lowest observed adverse effect level (LOAEL) of 2,4-DNP relative to wt PMID:32670247
- MRPL32 (mitochondrial 54S ribosomal protein bL32m MRPL32): null, systematic mutation set, increased sensitivity to the IC25 concentration of 2,4-DNP relative to wt PMID:32670247
- GET1 (GET complex subunit GET1): null, systematic mutation set, increased sensitivity to the lowest observed adverse effect level (LOAEL) of 2,4-DNP relative to wt PMID:32670247
- ATP25 (Atp25p): null, systematic mutation set, increased sensitivity to the IC25 concentration of 2,4-DNP relative to wt PMID:32670247
- RML2 (mitochondrial 54S ribosomal protein uL2m RML2): null, systematic mutation set, increased sensitivity to the lowest observed adverse effect level (LOAEL) of 2,4-DNP relative to wt PMID:32670247
- MTG1 (putative GTPase MTG1): null, systematic mutation set, increased sensitivity to the IC25 concentration of 2,4-DNP relative to wt PMID:32670247
- VMA16 (H(+)-transporting V0 sector ATPase subunit c''): null, systematic mutation set, increased sensitivity to the lowest observed adverse effect level (LOAEL) of 2,4-DNP relative to wt PMID:32670247
- MRP7 (mitochondrial 54S ribosomal protein bL27m MRP7): null, systematic mutation set, increased sensitivity to the lowest observed adverse effect level (LOAEL) of 2,4-DNP relative to wt PMID:32670247
- SNG1 (Sng1p): null, systematic mutation set, increased sensitivity to the IC25 concentration of 2,4-DNP relative to wt PMID:32670247
- MEF1 (Mef1p): null, systematic mutation set, increased sensitivity to the lowest observed adverse effect level (LOAEL) of 2,4-DNP relative to wt PMID:32670247
- MRP21 (mitochondrial 37S ribosomal protein bS21m MRP21): null, systematic mutation set, increased sensitivity to the IC25 concentration of 2,4-DNP relative to wt PMID:32670247
- VMA5 (H(+)-transporting V1 sector ATPase subunit C): null, systematic mutation set, increased sensitivity to the lowest observed adverse effect level (LOAEL) of 2,4-DNP relative to wt PMID:32670247
- VPS33 (tethering complex ATP-binding subunit VPS33): null, systematic mutation set, increased sensitivity to the IC25 concentration of 2,4-DNP relative to wt PMID:32670247
- VMA6 (H(+)-transporting V0 sector ATPase subunit d): null, systematic mutation set, increased sensitivity to the IC25 concentration of 2,4-DNP relative to wt PMID:32670247
- RPL12B (60S ribosomal protein uL11 RPL12B): null, systematic mutation set, increased sensitivity to the IC25 concentration of 2,4-DNP relative to wt PMID:32670247
- VMA7 (H(+)-transporting V1 sector ATPase subunit F): null, systematic mutation set, increased sensitivity to the lowest observed adverse effect level (LOAEL) of 2,4-DNP relative to wt PMID:32670247
- OCH1 (initiation-specific alpha-1,6-mannosyltransferase): null, systematic mutation set, increased sensitivity to the IC25 concentration of 2,4-DNP relative to wt PMID:32670247
- TPD3 (protein phosphatase 2A structural subunit TPD3): null, systematic mutation set, increased sensitivity to the IC25 concentration of 2,4-DNP relative to wt PMID:32670247
- RSM27 (mitochondrial 37S ribosomal protein mS33 RSM27): null, systematic mutation set, increased sensitivity to the lowest observed adverse effect level (LOAEL) of 2,4-DNP relative to wt PMID:32670247
- MHR1 (mitochondrial 54S ribosomal protein mL67 MHR1): null, systematic mutation set, increased sensitivity to the IC25 concentration of 2,4-DNP relative to wt PMID:32670247
- NCL1 (tRNA (cytosine-C5-)-methyltransferase): null, systematic mutation set, increased sensitivity to the IC25 concentration of 2,4-DNP relative to wt PMID:32670247
- CLC1 (clathrin light chain CLC1): null, systematic mutation set, increased sensitivity to the lowest observed adverse effect level (LOAEL) of 2,4-DNP relative to wt PMID:32670247
- RVS161 (amphiphysin-like protein RVS161): null, systematic mutation set, increased sensitivity to the lowest observed adverse effect level (LOAEL) of 2,4-DNP relative to wt PMID:32670247
- PCP1 (rhomboid protease PCP1): null, systematic mutation set, increased sensitivity to the IC25 concentration of 2,4-DNP relative to wt PMID:32670247
- DCS1 (5'-(N(7)-methyl 5'-triphosphoguanosine)-(mRNA) diphosphatase): null, systematic mutation set, increased sensitivity to the IC25 concentration of 2,4-DNP relative to wt PMID:32670247
- AFG3 (AAA family ATPase AFG3): null, systematic mutation set, increased sensitivity to the lowest observed adverse effect level (LOAEL) of 2,4-DNP relative to wt PMID:32670247
- GET2 (GET complex subunit GET2): null, systematic mutation set, increased sensitivity to the IC25 concentration of 2,4-DNP relative to wt PMID:32670247
- MRPL17 (mitochondrial 54S ribosomal protein mL46 MRPL17): null, systematic mutation set, increased sensitivity to the IC25 concentration of 2,4-DNP relative to wt PMID:32670247
- VMA13 (H(+)-transporting V1 sector ATPase subunit H): null, systematic mutation set, increased sensitivity to the IC25 concentration of 2,4-DNP relative to wt PMID:32670247
- SLM3 (tRNA-5-taurinomethyluridine 2-sulfurtransferase): null, systematic mutation set, increased sensitivity to the lowest observed adverse effect level (LOAEL) of 2,4-DNP relative to wt PMID:32670247
- TAF14 (TATA-binding protein-associated factor TAF14): null, systematic mutation set, increased sensitivity to the lowest observed adverse effect level (LOAEL) of 2,4-DNP relative to wt PMID:32670247
- HTL1 (Htl1p): null, systematic mutation set, increased sensitivity to the IC25 concentration of 2,4-DNP relative to wt PMID:32670247
- MRP1 (mitochondrial 37S ribosomal protein mS43 MRP1): null, systematic mutation set, increased sensitivity to the lowest observed adverse effect level (LOAEL) of 2,4-DNP relative to wt PMID:32670247
- PET100 (Pet100p): null, systematic mutation set, increased sensitivity to the IC25 concentration of 2,4-DNP relative to wt PMID:32670247
- ERV14 (cornichon family protein): null, systematic mutation set, increased sensitivity to the IC25 concentration of 2,4-DNP relative to wt PMID:32670247
- MRF1 (Mrf1p): null, systematic mutation set, increased sensitivity to the lowest observed adverse effect level (LOAEL) of 2,4-DNP relative to wt PMID:32670247
- GLY1 (threonine aldolase GLY1): null, systematic mutation set, increased sensitivity to the IC25 concentration of 2,4-DNP relative to wt PMID:32670247
- PFK1 (6-phosphofructokinase subunit alpha): null, systematic mutation set, increased sensitivity to the IC25 concentration of 2,4-DNP relative to wt PMID:32670247
- CAX4 (dolichyldiphosphatase): null, systematic mutation set, increased sensitivity to the IC25 concentration of 2,4-DNP relative to wt PMID:32670247
- GEP4 (phosphatidylglycerophosphatase): null, systematic mutation set, increased sensitivity to the lowest observed adverse effect level (LOAEL) of 2,4-DNP relative to wt PMID:32670247
- VMA9 (H(+)-transporting V0 sector ATPase subunit e): null, systematic mutation set, increased sensitivity to the lowest observed adverse effect level (LOAEL) of 2,4-DNP relative to wt PMID:32670247
- OXA1 (membrane insertase OXA1): null, systematic mutation set, increased sensitivity to the IC25 concentration of 2,4-DNP relative to wt PMID:32670247
- ISA2 (Isa2p): null, systematic mutation set, increased sensitivity to the IC25 concentration of 2,4-DNP relative to wt PMID:32670247
- MRPL37 (mitochondrial 54S ribosomal protein mL54 MRPL37): null, systematic mutation set, increased sensitivity to the IC25 concentration of 2,4-DNP relative to wt PMID:32670247
- YDR114C (uncharacterized protein): null, systematic mutation set, increased sensitivity to the IC25 concentration of 2,4-DNP relative to wt PMID:32670247
- VMA11 (H(+)-transporting V0 sector ATPase subunit c'): null, classical genetics, 2-fold lower IC50 to 2,4-DNP than wt PMID:32670247; null, systematic mutation set, increased sensitivity to the lowest observed adverse effect level (LOAEL) of 2,4-DNP relative to wt PMID:32670247
- MRPL23 (mitochondrial 54S ribosomal protein uL13m MRPL23): null, systematic mutation set, increased sensitivity to the IC25 concentration of 2,4-DNP relative to wt PMID:32670247
- YGR035W-A (uncharacterized protein): null, systematic mutation set, increased sensitivity to the IC25 concentration of 2,4-DNP relative to wt PMID:32670247
- HTB2 (histone H2B): null, systematic mutation set, increased sensitivity to the IC25 concentration of 2,4-DNP relative to wt PMID:32670247
- TIM11 (F1F0 ATP synthase subunit e): null, systematic mutation set, increased sensitivity to the IC25 concentration of 2,4-DNP relative to wt PMID:32670247
- DAP2 (dipeptidyl aminopeptidase): null, systematic mutation set, increased sensitivity to the IC25 concentration of 2,4-DNP relative to wt PMID:32670247
- MSW1 (tryptophan--tRNA ligase MSW1): null, systematic mutation set, increased sensitivity to the IC25 concentration of 2,4-DNP relative to wt PMID:32670247
- YKL118W: null, systematic mutation set, increased sensitivity to the lowest observed adverse effect level (LOAEL) of 2,4-DNP relative to wt PMID:32670247
- AEP1 (Aep1p): null, systematic mutation set, increased sensitivity to the IC25 concentration of 2,4-DNP relative to wt PMID:32670247
- VMR1 (putative ATP-binding cassette multidrug transporter VMR1): null, classical genetics PMID:20846144
- RSR1 (Ras family GTPase RSR1): null, systematic mutation set, increased sensitivity to the IC25 concentration of 2,4-DNP relative to wt PMID:32670247
- RIB1 (GTP cyclohydrolase II): null, systematic mutation set, increased sensitivity to the IC25 concentration of 2,4-DNP relative to wt PMID:32670247
- RRG7 (Rrg7p): null, systematic mutation set, increased sensitivity to the IC25 concentration of 2,4-DNP relative to wt PMID:32670247
- VMA2 (H(+)-transporting V1 sector ATPase subunit B): null, systematic mutation set, increased sensitivity to the IC25 concentration of 2,4-DNP relative to wt PMID:32670247
- MRPL13 (mitochondrial 54S ribosomal protein mL50 MRPL13): null, systematic mutation set, increased sensitivity to the IC25 concentration of 2,4-DNP relative to wt PMID:32670247
- YNL170W: null, systematic mutation set, increased sensitivity to the IC25 concentration of 2,4-DNP relative to wt PMID:32670247
- MRPL4 (mitochondrial 54S ribosomal protein uL29m MRPL4): null, systematic mutation set, increased sensitivity to the IC25 concentration of 2,4-DNP relative to wt PMID:32670247
- RRG9 (mitochondrial ribosome assembly protein RRG9): null, systematic mutation set, increased sensitivity to the IC25 concentration of 2,4-DNP relative to wt PMID:32670247
- MSH1 (mismatch repair ATPase MSH1): null, systematic mutation set, increased sensitivity to the lowest observed adverse effect level (LOAEL) of 2,4-DNP relative to wt PMID:32670247
- VMA10 (H(+)-transporting V1 sector ATPase subunit G): null, systematic mutation set, increased sensitivity to the lowest observed adverse effect level (LOAEL) of 2,4-DNP relative to wt PMID:32670247
- VMA8 (H(+)-transporting V1 sector ATPase subunit D): null, systematic mutation set, increased sensitivity to the lowest observed adverse effect level (LOAEL) of 2,4-DNP relative to wt PMID:32670247
- RSM19 (mitochondrial 37S ribosomal protein uS19m RSM19): null, systematic mutation set, increased sensitivity to the IC25 concentration of 2,4-DNP relative to wt PMID:32670247
- IMG1 (mitochondrial 54S ribosomal protein bL19m IMG1): null, systematic mutation set, increased sensitivity to the IC25 concentration of 2,4-DNP relative to wt PMID:32670247
- RHO4 (Rho family GTPase RHO4): null, systematic mutation set, increased sensitivity to the IC25 concentration of 2,4-DNP relative to wt PMID:32670247
- MRPL36 (mitochondrial 54S ribosomal protein bL31m MRPL36): null, systematic mutation set, increased sensitivity to the IC25 concentration of 2,4-DNP relative to wt PMID:32670247
- SBH1 (Arf family guanine nucleotide exchange factor SBH1): null, systematic mutation set, increased sensitivity to the IC25 concentration of 2,4-DNP relative to wt PMID:32670247
- CYC8 (transcription regulator CYC8): null, systematic mutation set, increased sensitivity to the lowest observed adverse effect level (LOAEL) of 2,4-DNP relative to wt PMID:32670247
- MEF2 (mitochondrial elongation factor MEF2): null, systematic mutation set, increased sensitivity to the IC25 concentration of 2,4-DNP relative to wt PMID:32670247
- TRP3 (bifunctional anthranilate synthase/indole-3-glycerol-phosphate synthase): null, systematic mutation set, increased sensitivity to the IC25 concentration of 2,4-DNP relative to wt PMID:32670247
- GEP5 (Gep5p): null, systematic mutation set, increased sensitivity to the IC25 concentration of 2,4-DNP relative to wt PMID:32670247
- ADD37 (Add37p): null, systematic mutation set, increased sensitivity to the IC25 concentration of 2,4-DNP relative to wt PMID:32670247
- POP2 (CCR4-NOT core DEDD family RNase subunit POP2): null, systematic mutation set, increased sensitivity to the IC25 concentration of 2,4-DNP relative to wt PMID:32670247
- YTA12 (m-AAA protease subunit YTA12): null, systematic mutation set, increased sensitivity to the lowest observed adverse effect level (LOAEL) of 2,4-DNP relative to wt PMID:32670247
- BOL2 (Bol2p): null, systematic mutation set, increased sensitivity to the IC25 concentration of 2,4-DNP relative to wt PMID:32670247
- GGC1 (Ggc1p): null, systematic mutation set, increased sensitivity to the lowest observed adverse effect level (LOAEL) of 2,4-DNP relative to wt PMID:32670247
- NAM2 (leucine--tRNA ligase NAM2): null, systematic mutation set, increased sensitivity to the IC25 concentration of 2,4-DNP relative to wt PMID:32670247
- VPS52 (Vps52p): null, systematic mutation set, increased sensitivity to the IC25 concentration of 2,4-DNP relative to wt PMID:32670247
- QRI7 (putative N(6)-L-threonylcarbamoyladenine synthase): null, systematic mutation set, increased sensitivity to the IC25 concentration of 2,4-DNP relative to wt PMID:32670247
- HAP2 (transcription activator HAP2): null, systematic mutation set, increased sensitivity to the lowest observed adverse effect level (LOAEL) of 2,4-DNP relative to wt PMID:32670247
- VMA21 (Vma21p): null, systematic mutation set, increased sensitivity to the lowest observed adverse effect level (LOAEL) of 2,4-DNP relative to wt PMID:32670247
